Organism: Homo sapiens
Source: GTRD 20.06
Method: at least one ChIP-seq meta-cluster of the factor in the promoter, -1000 to +100 bp from the transcription start site

Bound genes (617):
AASS, ABCC4, ABCC9, ABCF2, ABHD17B, AC005523.1, AC009110.1, AC010634.1, AC011352.1, AC011352.3, AC012368.1, AC022154.1, AC023830.2, AC051619.8, AC062015.1, AC078889.1, AC087277.2, AC090692.1, AC104662.2, AC105137.2, AC108037.1, AC109597.2, AC137579.1, AC145285.3, ACACA,
ACOX3, ACSL6-AS1, ADNP, AF111169.2, AGFG1, AGO3, AGPAT1, AGR3, AKAP10, AKAP13, AKAP6, AL133304.1, AL135905.1, AL137078.2, AL157392.5, AL158835.2, AL162394.1, AL162724.1, AL596244.1, AL731555.1, AL772202.1, ALG10, ALG8, ALOXE3, ANAPC15,
ANGPT1, ANKRD44, ANKS4B, ANXA2, AP001178.2, AP1G1, AP2A1, AP2A2, AP2S1, AP3D1, APC, ARAP3, ARID1B, ARIH1, ARL16, ARPC4, ARRDC3, ASB16-AS1, ATF7IP, ATP10B, ATP2C1, ATP5PB, ATP8B4, ATPSCKMT, ATXN2L,
B3GNT5, BACH2, BBS12, BCAT1, BCOR, BFSP1, BLOC1S5, BLOC1S5-TXNDC5, BPTF, BRAF, BTBD10, BTBD8, BTG1, C10orf120, C11orf58, C14orf132, C1orf21, C1orf226, C5orf22, C8orf44, C9orf85, CAND1, CAPN5, CARD10, CBX1,
CCDC163, CCDC192, CCDC42, CCN2, CCT2, CCT5, CD300LD-AS1, CDCA4, CDH11, CDK12, CELF3, CEP128, CEP41, CFAP141, CFAP20, CFAP276, CFAP70, CHCHD3, CHD2, CHN2, CLIP1, CLYBL-AS2, CNKSR3, CNN3, CNOT8,
CNTN6, COA1, COL15A1, COPB2-DT, COPS5, COQ6, COX7B, CPEB4, CRABP2, CSPP1, CSRNP2, CTIF, CTNND2, CYB5D1, CYTH2, DAD1, DCTN2, DDR1, DIAPH3, DICER1, DISP1, DKK1, DLGAP2, DMD, DMWD,
DMXL2, DOK6, DSE, DTD2, DTHD1, DTNA, DYNC1I2, DZANK1, EDDM13, EDRF1, EDRF1-DT, EEF1A1, EID1, EIF3B, EIF4A3, ELAPOR1, EMG1, EMG1-1, EML2, EMSY, EMSY-DT, ENAH, ENC1, ENSG00000130703, ENSG00000144455,
ENSG00000166272, ENSG00000169093, ENSG00000196741, ENSG00000196826, ENSG00000196951, ENSG00000203546, ENSG00000204060, ENSG00000205433, ENSG00000206120, ENSG00000212127, ENSG00000224157, ENSG00000224786, ENSG00000225216, ENSG00000228036, ENSG00000229249, ENSG00000229345, ENSG00000230310, ENSG00000230438, ENSG00000231294, ENSG00000231369, ENSG00000231827, ENSG00000233063, ENSG00000235514, ENSG00000237021, ENSG00000237027,
ENSG00000237945, ENSG00000242242, ENSG00000242797, ENSG00000243507, ENSG00000245526, ENSG00000245904, ENSG00000250891, ENSG00000253181, ENSG00000257060, ENSG00000258325, ENSG00000258864, ENSG00000259280, ENSG00000260265, ENSG00000260927, ENSG00000261423, ENSG00000262001, ENSG00000268400, ENSG00000269755, ENSG00000270024, ENSG00000272562, ENSG00000274732, ENSG00000276074, ENSG00000278630, ENSG00000278969, ENSG00000279259,
ENSG00000281501, ENSG00000283156, EPS15, EPS8L1, ERCC6L2, ERCC6L2-AS1, ETV1, ETV4, FAM181A, FAM181A-AS1, FAM220A, FBXL19, FBXO21, FCHO1, FEM1A, FGD4, FILIP1, FKBPL, FMN2, FNDC3B, FOXP4, FRAT1, FUZ, FXYD1, FYN,
FZD2, G3BP1, GANC, GCNT3, GEMIN6, GET3, GLA, GNA12, GNG2, GOLIM4, GPC2, GPM6A, GPR19, GRHL1, GRIA1, GRK6, GSE1, GTPBP1, GULP1, H2AC8, H2BC8, H3-3A, H4C4, HBP1, HDGF,
HEG1, HES6, HGS, HHIP, HINT3, HMBOX1, HMGB1, HMGCR, HNF1A-AS1, HNMT, HNRNPH2, HNRNPL, HOXB3, HSPH1, ID2-AS1, IER5L, IFI16, INTS9, IPO11, IREB2, ITFG2, ITGB1, ITGB1-DT, ITGB8, ITPR1,
JUP, KANSL1-AS1, KANSL1L, KCND3-AS1, KCNH7-AS1, KIF18A, KIF21A, KIFBP, KLF7, LARS1, LETM2, LFNG, LIG1, LINC00901, LINC01396, LINC01414, LINC01619, LINC01708, LINC01844, LINC02265, LINC02453, LINC02831, LINC02901, LINC03143, LNC-LBCS,
LOC100652758, LOC102723536, LOC105370047, LOC105372430, LOC105374042, LOC115308161, LOC124906345, LOC284798, LRRC27, LRRC3, LRRC3-DT, LRRC77P, LSM11, LSM4, LSM8, LURAP1L-AS1, MACC1-AS1, MAFK, MAGED1, MAP1B, MAPK10, MASP1, MAT2B, MBP, MCTP1,
MED1, MED24, MEF2C, MEG3, MEGF8, METTL15, MFSD6, MID1, MIR100HG, MIR106AHG, MIR219A2HG, MIR302A, MIR302C, MIR302CHG, MIR302D, MIR325HG, MIR367, MIR378D2HG, MIR3913-1, MIR4322, MIR4677, MIR550B1, MIR7845, MKKS, MLEC,
MMACHC, MMP10, MORF4L1, MPP1, MPP7, MRPL50, MRPS18B, MRPS27, MSI1, MSI2, MTF2, MTHFD1, MYO9A, NAA38, NAA40, NAIF1, NCOA4, NCOR2, NDST4, NECTIN3, NF2, NFKBIZ, NKIRAS1, NKTR, NME1,
NME1-NME2, NNMT, NR2F1, NRP2, NUP214, OTUD3, OXR1, PACRG-AS1, PANX1, PCNPP2, PDE4B, PDHX, PDP1, PDZPH1P, PELI1, PET100, PFKFB2, PFKM, PGRMC2, PHB2, PHF12, PHLDB2, PIGB, PIP5K1B, PIPOX,
PLBD1, PLEKHG1, PLK2, PLK3, PNMA8C, PNRC1, PPIP5K2, PPP1R10, PPP1R15A, PPP1R16B, PPP2R2B, PPP3R1, PRCC, PRH1, PRH1-PRR4, PRKCI, PRKG1-AS1, PRMT5, PRMT5-DT, PRR4, PRR5L, PSMD1, PSME3IP1, PTCH1, PTDSS2,
PTH2R, PTK2, PTP4A1, PUF60, PURB, PVT1, PYROXD1, RAB11A, RAB2A, RAB30, RAB30-DT, RAD51AP2, RASAL2, RBBP5, RBBP6, RBM15, RBM39, RBP1, RFX4, RGR, RIIAD1, RIOK1, RMND5A, RN7SKP134, RN7SKP295,
RN7SL577P, RNF167, RNF5, RNFT1, RNU5A-1, RNU6-1, RNU6-270P, RNU6-92P, RNY3, RORA, RPL15, RPL17, RPL17-C18orf32, RPL31P24, RPS11, RRAS, RSPH14, RSPRY1, S100A2, SAMD9, SART3, SCAT2, SCHIP1, SCOC, SDC2,
SDCBP2, SEH1L, SEPSECS, SEPTIN9, SH3RF2, SHC4, SIX2, SLC15A3, SLC25A11, SLC25A25, SLC33A1, SLC35F4, SLC6A6, SLX4IP, SMARCA2, SMC6, SNORD58B, SNRPN, SNX8, SORBS2, SOX1-OT, SOX2-OT, SOX5, SOX6, SPAG9,
SPATS2L, SPDL1, SPHK2, SPINK5, SPRY4, SREBF1, SRSF10, SRSF7, STAG3, STAP2, STAT6, STK32C, STMN1, STOX2, STRIP1, SUGT1P1, SUMO2, SWSAP1, SYAP1, SYBU, SYNGR4, TAGLN3, TANK, TCEANC, TCIM,
TFDP2, THBS3, THG1L, TIAL1, TIAM2, TLE1, TLE4, TMBIM6, TMCC1, TMED9, TMEM109-DT, TMEM132B, TMEM143, TMEM18, TMEM231, TMEM94, TMUB2, TNKS, TNRC18, TOMM40, TRAPPC9, TRAV40, TSHZ1, TSPYL4, TUBA1C,
TUBB, TUBGCP5, TXNRD2, UACA, UBE2E1, UQCC6, USP34, VANGL2, VCPIP1, VMP1, WDR49, WDR7, WDR77, WWP1, XAB2, XPR1, YLPM1, YOD1, ZBTB20, ZBTB5, ZC3H12C, ZDHHC5, ZFAND5, ZFAND6, ZNF189,
ZNF217, ZNF295-AS1, ZNF41, ZNF410, ZNF44, ZNF474, ZNF475, ZNF564, ZNF57, ZNF622, ZNF709, ZNF775, ZNF862, ZPR1, ZSCAN2, ZW10, ZZZ3

Factor: SOX3 (SRY-box transcription factor 3)
